# XL019

Organism: Homo sapiens
Source: Probes & Drugs

Targets (14):
- KDR (kinase insert domain receptor): biochemical pActivity 6.32
- FLT1 (fms related receptor tyrosine kinase 1): biochemical pActivity 6.04
- JAK2 (Janus kinase 2): inhibitor; biochemical pActivity 8.66; cellular pActivity 6.28
- IKBKB (inhibitor of nuclear factor kappa B kinase subunit beta): biochemical pActivity 6.43
- PDGFRB (platelet derived growth factor receptor beta): biochemical pActivity 6.9
- RPS6KB1 (ribosomal protein S6 kinase B1): biochemical pActivity 6.5
- JAK1 (Janus kinase 1): biochemical pActivity 6.87
- KIT (KIT proto-oncogene, receptor tyrosine kinase): biochemical pActivity 6.65
- FLT4 (fms related receptor tyrosine kinase 4): biochemical pActivity 6.26
- TYK2 (tyrosine kinase 2): biochemical pActivity 6.46
- JAK3 (Janus kinase 3): biochemical pActivity 6.67
- MAP3K9 (mitogen-activated protein kinase kinase kinase 9): biochemical pActivity 6.43
- PDGFRA (platelet derived growth factor receptor alpha): biochemical pActivity 6.26
- FLT3 (fms related receptor tyrosine kinase 3): biochemical pActivity 6.86
